# acromesomelic dysplasia 2A

Organism: Homo sapiens
Source: GenCC gene-disease validity submissions

Genes (2):
- BMPR1B (bone morphogenetic protein receptor type 1B): supportive (autosomal recessive, Orphanet) PMID:24129431
- GDF5 (growth differentiation factor 5): moderate (autosomal recessive, Ambry Genetics); strong (autosomal recessive, Labcorp Genetics (formerly Invitae)) PMID:390625 PMID:8145850; supportive (autosomal recessive, Orphanet); definitive (autosomal recessive, G2P) PMID:2703235 PMID:9288098

Identifier: MONDO:0008703
